# selective IgA deficiency disease

Organism: Homo sapiens
Source: Rat Genome Database disease ontology annotations
Evidence codes: IAGP association of genotype and phenotype

A selective immunoglobulin deficiency disease that is the result of a deficiency of immunoglobulin A (IgA), an antibody that protects against infections of the mucous membranes lining the mouth, airways, and digestive tract.

Genes annotated directly (1):
- TNFRSF13B (TNF receptor superfamily member 13B): IAGP from ClinVar PMID:17697196

Identifier: DOID:11701
Synonyms: Gamma-a-globulin, selective deficiency of; IGAD1; Iga, selective deficiency of; immunoglobulin A deficiency; Immunoglobulin A Deficiency 1; immunoglobulin A, selective deficiency of
Parent terms: is a immunoglobulin alpha deficiency; is a dysgammaglobulinemia
